Organism: Mus musculus
Source: miEAA, GO Annotations indirect mature

microRNAs (3):
- mmu-miR-129-5p
- mmu-miR-328-3p
- mmu-miR-686

microRNA set: DNA ligation involved in DNA repair (GO:0051103)
